# postsynaptic density, intracellular component

Organism: Canis lupus familiaris
Source: Gene Ontology annotations
Aspect: cellular component
Evidence codes: IBA biological aspect of ancestor; IEA electronic annotation

A network of proteins adjacent to the postsynaptic membrane forming an electron dense disc. Its major components include neurotransmitter receptors and the proteins that spatially and functionally organize neurotransmitter receptors in the adjacent membrane, such as anchoring and scaffolding molecules, signaling enzymes and cytoskeletal components.

Genes annotated directly (3):
- PRR7 (proline rich 7, synaptic): is active in, IBA
- PSD (pleckstrin and Sec7 domain containing): located in, IEA
- TANC1 (tetratricopeptide repeat, ankyrin repeat and coiled-coil containing 1): is active in, IBA

Genes annotated directly: is active in, IEA (4):
CTNNA2, CTNNB1, GRID2IP, PTK2B

Identifier: GO:0099092
Parent terms: is a postsynaptic specialization, intracellular component; part of postsynaptic density
